microRNA set: GO0031122 cytoplasmic microtubule organization
Species: Homo sapiens
Database: miEAA, miRWalk GO mature

microRNAs (28):
- hsa-miR-106b-3p
- hsa-miR-106b-5p
- hsa-miR-10a-5p
- hsa-miR-124-3p
- hsa-miR-1260b
- hsa-miR-135a-5p
- hsa-miR-135b-5p
- hsa-miR-148a-3p
- hsa-miR-155-5p
- hsa-miR-16-5p
- hsa-miR-181a-3p
- hsa-miR-181a-5p
- hsa-miR-186-5p
- hsa-miR-192-5p
- hsa-miR-197-3p
- hsa-miR-21-5p
- hsa-miR-210-3p
- hsa-miR-215-5p
- hsa-miR-27a-3p
- hsa-miR-320a-3p
- hsa-miR-320c
- hsa-miR-335-5p
- hsa-miR-378a-3p
- hsa-miR-484
- hsa-miR-615-3p
- hsa-miR-744-5p
- hsa-miR-769-3p
- hsa-miR-92a-3p
